Organism: Homo sapiens
Source: miEAA, GO Annotations indirect mature

microRNAs (120):
- hsa-miR-6754-5p
- hsa-miR-328-5p
- hsa-miR-497-5p
- hsa-miR-548d-3p
- hsa-miR-185-5p
- hsa-miR-4306
- hsa-miR-545-3p
- hsa-miR-449c-5p
- hsa-miR-1281
- hsa-miR-6743-5p
- hsa-miR-4667-3p
- hsa-miR-6758-5p
- hsa-miR-6133
- hsa-miR-1910-5p
- hsa-miR-4756-5p
- hsa-miR-4281
- hsa-miR-15b-5p
- hsa-miR-3612
- hsa-miR-1827
- hsa-miR-4524b-3p
- hsa-miR-1-3p
- hsa-miR-2682-5p
- hsa-miR-3150b-3p
- hsa-miR-34b-5p
- hsa-miR-1249-5p
- hsa-miR-4739
- hsa-miR-4722-3p
- hsa-miR-127-3p
- hsa-miR-6130
- hsa-miR-503-3p
- hsa-miR-4745-5p
- hsa-miR-106a-3p
- hsa-miR-1251-3p
- hsa-miR-149-3p
- hsa-miR-4693-3p
- hsa-miR-2467-3p
- hsa-miR-1324
- hsa-miR-424-5p
- hsa-miR-122-3p
- hsa-miR-195-5p
- hsa-miR-208a-5p
- hsa-miR-4449
- hsa-miR-3121-5p
- hsa-miR-1976
- hsa-miR-1321
- hsa-miR-6857-5p
- hsa-miR-4705
- hsa-miR-3714
- hsa-miR-186-5p
- hsa-miR-4743-3p
- hsa-miR-6129
- hsa-miR-4481
- hsa-miR-6893-5p
- hsa-miR-4510
- hsa-miR-650
- hsa-miR-450b-5p
- hsa-miR-29b-3p
- hsa-miR-3688-3p
- hsa-miR-4728-5p
- hsa-miR-4719
- hsa-miR-6127
- hsa-miR-124-3p
- hsa-miR-6727-3p
- hsa-miR-1185-2-3p
- hsa-miR-4644
- hsa-miR-4450
- hsa-miR-6883-5p
- hsa-miR-1277-5p
- hsa-miR-7845-5p
- hsa-miR-6721-5p
- hsa-miR-6511a-5p
- hsa-miR-6808-5p
- hsa-miR-4514
- hsa-miR-208b-5p
- hsa-miR-548h-3p
- hsa-miR-1185-1-3p
- hsa-miR-548as-3p
- hsa-miR-940
- hsa-miR-548ac
- hsa-miR-7106-5p
- hsa-miR-4773
- hsa-miR-202-5p
- hsa-miR-6773-3p
- hsa-miR-6778-3p
- hsa-miR-6077
- hsa-miR-486-3p
- hsa-miR-4688
- hsa-miR-16-5p
- hsa-miR-15a-5p
- hsa-miR-3065-3p
- hsa-miR-29c-3p
- hsa-miR-29a-3p
- hsa-miR-4722-5p
- hsa-miR-4441
- hsa-miR-7-5p
- hsa-miR-4695-5p
- hsa-miR-6838-5p
- hsa-miR-4485-5p
- hsa-miR-215-3p
- hsa-miR-548an
- hsa-miR-548z
- hsa-miR-4270
- hsa-miR-4692
- hsa-miR-1910-3p
- hsa-miR-6785-5p
- hsa-miR-3671
- hsa-miR-6856-5p
- hsa-miR-6797-5p
- hsa-miR-765
- hsa-miR-676-3p
- hsa-miR-548bb-3p
- hsa-miR-6888-3p
- hsa-miR-4784
- hsa-miR-3688-5p
- hsa-miR-3166
- hsa-miR-93-5p
- hsa-miR-4279
- hsa-miR-6747-3p
- hsa-miR-196a-3p
- hsa-miR-6782-3p

microRNA set: purine nucleoside transmembrane transporter activity (GO:0015211)
